GO term: positive regulation of NAD(P)H oxidase activity
Species: Homo sapiens
Database: Gene Ontology annotations
Description: Any process that activates or increases the activity of the enzyme NAD(P)H oxidase.
Identifier: GO:0033864
Synonyms: up regulation of NAD(P)H oxidase activity; up-regulation of NAD(P)H oxidase activity; upregulation of NAD(P)H oxidase activity
Parent terms: is a positive regulation of oxidoreductase activity
Aspect: biological process
Evidence codes: IMP mutant phenotype

Genes annotated directly (1):
- RFK (riboflavin kinase): acts upstream of or within, IMP PMID:19641494
